Arctocebus calabarensis: curated Gene Ontology annotations
Source: UniProt-GOA
Evidence codes: ISS sequence or structural similarity

mitochondrial inner membrane (cellular component, GO:0005743)
- MT-CYB (Cytochrome b): located in, ISS
